Organism: Homo sapiens
Source: Harmonizome dataset COMPARTMENTS Curated Protein Localization Evidence Scores
Set type: cellular component
Association: protein-cellular component associations by integrating evidence from manual literature curation
Measurement: association by literature curation

Genes (13):
PLN ATP1A4 ATP1A3 ATP12A ATP1B1 ATP1B3 ATP1B2 FXYD2 ATP1A1 ATP1A2 FXYD1 ATP4B ATP1B4

Gene list: cation-transporting atpase complex
Protein complex that carries out the reaction: ATP + H2O + cation(out) = ADP + phosphate + cation(in). (Gene Ontology, GO_0090533)
